# cell-cell contact zone

Organism: Macaca mulatta
Source: Gene Ontology annotations
Aspect: cellular component
Evidence codes: IBA biological aspect of ancestor; IEA electronic annotation; ISS sequence or structural similarity

Extended zone of intimate apposition between two cells containing one or more types of intercellular junctions, e.g., the intercalated disk of muscle.

Genes annotated directly (8):
- AJAP1 (adherens junctions associated protein 1): is active in, IBA | located in, IEA
- BLOC1S6 (biogenesis of lysosomal organelles complex 1 subunit 6): is active in, IBA; IEA
- CADM4 (cell adhesion molecule 4): is active in, IBA
- FLCN (folliculin): colocalizes with, IEA; ISS
- JAM3 (junctional adhesion molecule 3): is active in, IBA | located in, IEA
- OPALIN (oligodendrocytic myelin paranodal and inner loop protein): is active in, IBA | part of, IEA
- PKP4 (plakophilin 4): colocalizes with, IEA; ISS
- VCL (vinculin): located in, IEA | is active in, IBA

Genes annotated directly: located in, IEA (17):
- AHNAK (AHNAK nucleoprotein)
- FLOT1 (flotillin 1)
- FLOT2 (flotillin 2)
- RAP2B (RAP2B, member of RAS oncogene family)
- NECTIN3 (nectin cell adhesion molecule 3)
- TIAM1 (TIAM Rac1 associated GEF 1)
- RAP2C (RAP2C, member of RAS oncogene family)
- PECAM1 (platelet and endothelial cell adhesion molecule 1)
- LOC716527
- A0A1D5QGH4
- TJP2 (tight junction protein 2)
- NECTIN2 (nectin cell adhesion molecule 2)
- JAM2 (junctional adhesion molecule 2)
- BAIAP2L2 (BAR/IMD domain containing adaptor protein 2 like 2)
- GJA1 (gap junction protein alpha 1)
- FGFRL1 (fibroblast growth factor receptor like 1)
- NECTIN1 (nectin cell adhesion molecule 1)

Further genes annotated to more specific terms (27):
ACTN1, ATP1B1, CDH2, CTNNA1, CTNNA3, CTNNB1, CXADR, DES, DSC2, DSG2, DSP, FHOD1, GJA5, ITGB6, JUP, KCNA5, NRAP, PGM5, PIK3CA, PKP2, RANGRF, SCN1A, SCN4B, SCN5A, SLC31A1,
SPTAN1, TMEM65

Identifier: GO:0044291
Synonyms: cell cell contact zone
Parent terms: is a cell-cell junction
Child terms with annotated genes: intercalated disc (28)
